# PID_HEDGEHOG_2PATHWAY

Organism: Rattus norvegicus
Source: MSigDB C2, Enrichment Map gene sets
Note: members projected from human orthologs

Genes (17):
- Pthlh (parathyroid hormone-like hormone)
- Hhip (Hedgehog-interacting protein)
- Akt1 (AKT serine/threonine kinase 1)
- Cdon (cell adhesion associated, oncogene regulated)
- Boc (BOC cell adhesion associated, oncogene regulated)
- Ptch1 (patched 1)
- Pik3r1 (phosphoinositide-3-kinase regulatory subunit 1)
- Dhh (desert hedgehog signaling molecule)
- Lrpap1 (LDL receptor related protein associated protein 1)
- Shh (sonic hedgehog signaling molecule)
- Lrp2 (LDL receptor related protein 2)
- Gli2 (GLI family zinc finger 2)
- Smo (smoothened, frizzled class receptor)
- Arrb2 (arrestin, beta 2)
- Ihh (Indian hedgehog signaling molecule)
- Tgfb2 (transforming growth factor, beta 2)
- Grk2 (G protein-coupled receptor kinase 2)
